Organism: Bos taurus
Source: Gene Ontology annotations
Aspect: biological process
Evidence codes: IEA electronic annotation

Genes annotated directly (2):
- NTRK2 (neurotrophic receptor tyrosine kinase 2): involved in, IEA
- PLG (plasminogen): involved in, IEA

GO term: trans-synaptic signaling by BDNF, modulating synaptic transmission
Cell-cell signaling between presynapse and postsynapse, via the vesicular release and reception of brain derived neurotrophic factor (BDNF), that modulates the synaptic transmission properties of the synapse.
Identifier: GO:0099183
Parent terms: is a trans-synaptic signaling by BDNF; is a trans-synaptic signaling, modulating synaptic transmission
